Azospirillum sp. B510: curated Gene Ontology annotations
Source: UniProt-GOA
Evidence codes: ISS sequence or structural similarity

plasma membrane (cellular component, GO:0005886)
- ccoP (Cbb3-type cytochrome c oxidase subunit CcoP): located in, ISS
